Organism: Homo sapiens
Source: miEAA, GO Annotations indirect mature

microRNAs (66):
- hsa-miR-203a-5p
- hsa-miR-7977
- hsa-miR-302b-3p
- hsa-miR-5692a
- hsa-miR-1-3p
- hsa-miR-155-5p
- hsa-miR-29a-5p
- hsa-miR-520b-3p
- hsa-miR-569
- hsa-miR-19a-3p
- hsa-miR-124-3p
- hsa-miR-3978
- hsa-miR-4722-5p
- hsa-miR-4782-5p
- hsa-miR-202-3p
- hsa-miR-495-5p
- hsa-miR-1286
- hsa-miR-516b-5p
- hsa-miR-520c-3p
- hsa-let-7a-5p
- hsa-miR-605-3p
- hsa-miR-16-5p
- hsa-miR-519a-3p
- hsa-miR-302e
- hsa-miR-5700
- hsa-miR-186-5p
- hsa-miR-15a-5p
- hsa-miR-19b-3p
- hsa-miR-98-5p
- hsa-miR-365b-3p
- hsa-miR-365a-3p
- hsa-miR-3920
- hsa-miR-5706
- hsa-miR-4314
- hsa-miR-3910
- hsa-miR-302d-3p
- hsa-let-7b-5p
- hsa-miR-34a-5p
- hsa-miR-30a-5p
- hsa-miR-520a-3p
- hsa-miR-3202
- hsa-miR-519b-3p
- hsa-miR-182-3p
- hsa-miR-152-5p
- hsa-miR-1299
- hsa-miR-6128
- hsa-miR-206
- hsa-miR-873-5p
- hsa-miR-6776-5p
- hsa-miR-520d-3p
- hsa-miR-302c-3p
- hsa-miR-4766-5p
- hsa-miR-381-5p
- hsa-miR-5093
- hsa-miR-4533
- hsa-miR-597-3p
- hsa-miR-875-3p
- hsa-let-7e-5p
- hsa-miR-6861-5p
- hsa-miR-373-3p
- hsa-miR-519c-3p
- hsa-miR-520e-3p
- hsa-miR-382-5p
- hsa-miR-302a-3p
- hsa-miR-372-3p
- hsa-miR-4678

microRNA set: regulation of histamine secretion by mast cell (GO:1903593)
